Organism: Homo sapiens
Source: Enrichr library Enrichr Libraries Most Popular Genes
Set type: genes that appear most often in gene set libraries or data types
Resource: http://amp.pharm.mssm.edu/Enrichr

Genes (105):
TPI1, OAZ1, RPL9, FTH1, TMSB10, ALDOA, RPS15A, YWHAQ, RPL22, HSP90B1, RPS28, TSC22D1, RPL7A, RPL15, RPLP0, RPS12, HSP90AA1, RPL31, EEF2, VIM, RPL23A, TUBA1B, ITM2B, YWHAZ, UBB,
PSAP, DBI, RPS11, YBX1, RPS26, RPS2, TPM1, ATP2A2, HSPD1, TPT1, TXNIP, RPL7, GNAS, RPS19, RPS24, RPL35, LDHA, RPL23, RPL41, HSP90AB1, RPS3A, CALM1, RPS23, DDIT4, EIF1,
CALM2, RPL10, COX5B, CYCS, RPL8, RPL5, UBC, PPIA, EEF1G, RPS8, ATF4, APP, RPS17, RPS9, SPARC, RPL3, RPL18, PRDX1, RPL12, RPS21, RPL13A, RPL37A, NAP1L1, EGR1, DUSP1,
RPS3, RAN, COX7A2, PGK1, CFL1, NPM1, LGALS1, ACTG1, HSPA8, EIF4A1, RPS7, RPS16, EEF1A1, RPL13, ATP1B1, CTSB, RPS4X, H3-3B, RPS10, RPS6, ENO1, RPL27A, PTMA, ACTB, RPL19,
B2M, TFRC, RPL38, GAPDH, RPS29

Gene set: Drug Perturbations from GEO 2014
